# CHiP KLF4-18358816

Organism: Mus musculus
Source: Enrichr library ESCAPE
Set type: gene sets from embryonic stem cell studies: binding targets, perturbation responses, interactions and screen hits
Resource: http://www.maayanlab.net/ESCAPE/

Genes (1698):
Slc1a3, Cdca5, Fxyd4, Slco4a1, Cyb5b, Sox2, Slc25a1, Siah1a, Casq2, Rab5b, Nucks1, Nup160, Csnk1g1, Spryd3, Mnx1, Micu2, Kcnh3, Osr2, Hrc, Has3, Rps19, Dars2, Cdkl2, Irf5, Gfpt2,
9630014M24Rik, Klk1, Serpinb5, Slc25a10, Spp1, BC055324, Slc12a8, Sco1, Kit, Lfng, Tcl1, Ezr, D830050J10Rik, Fam25a, Exosc5, Etnk2, Atoh1, B4galnt4, Gpr139, Mgat4e, Pold1, Dynlt4, Rab3c, Ifitm1, Rgs19, Carhsp1,
Cfdp1, Agpat5, Nek2, Trim14, Fscn1, Rnf10, Aox1, Phc1, Abt1, Prdx2, C76566, Slc10a7, Ahnak, Hnrnpul1, Mettl4, Hoxd9, Rest, H4c12, Slc35f5, Trim46, Cnppd1, Ly75, Tuba1a, Tuba1c, Gapdh,
Phykpl, Hoxa7, Tbl1x, Prelid2, Cstb, B3gnt5, Shroom3, Stt3b, Slc52a3, Zscan21, Cenph, Ssna1, Kif1c, Capn10, Tln1, Actb, Zc3h7a, Rrm2b, Lyrm7, Pinx1, Arhgef18, Psen2, Alad, Jarid2, Utp4,
Hps3, Limk1, Robo4, Tymp, Dcun1d3, Tmem177, Rnf13, Tuft1, Glcci1, Uhrf1, Pus10, Birc6, Snupn, Mien1, Dgka, Atf3, Kansl2, Slc25a39, Zfp428, Cnot7, Peg12, Npr3, Ret, Phlda2, Flad1,
Plek2, Phf23, Chst3, Atf4, Plac9, Mnat1, Nrdc, Ap2b1, Snapc3, Ap3b2, Sall4, Nfatc2, Hnf1b, Cyp20a1, Zfp7, Tmem74, Inava, Akap12, Junb, Eno1, Gcgr, Clic1, 1700030J22Rik, H3c1, Bmp4,
Usp21, C130074G19Rik, Efemp2, Aqp5, Arl4c, Mettl24, Adprh, Emilin1, Sgk1, Gfra2, Plbd1, Pde4dip, Slbp, Spty2d1, Klf11, Plekhf2, Klk1b7-ps, Spic, Mapk6, LOC380994, Depdc1b, Mnt, Aars1, Zfyve28, Sox30,
Slc19a3, Foxred2, Zfp369, Rmnd5b, Zcchc14, Ccdc83, Dnajc28, Slc15a1, Krtcap2, BC031781, Alkbh2, Myl7, Tkfc, Slc30a1, Zfp687, Arhgap39, Sh3bgrl2, Pym1, Slc75a1, Arl15, Raet1a, Cbx4, Tnfaip1, Kctd9, Bcl3,
Rpl21, Hoxc6, Hypk, Pikfyve, BC025920, Tead2, Col4a1, Pde12, Iqgap1, Otx2, BC051227, Slc5a6, Pex3, Capn2, LOC432637, Mov10, Reno1, Zfp655, Tulp4, Crppa, Cenpl, Flrt2, Rdx, Ell, Prune1,
Capns1, Cept1, Acot9, Wfdc2, Fxyd7, Ddb1, Mybl2, Alg9, Ppil1, Hyal3, Farp2, Nr2c2ap, Reep3, Gjb4, Prr11, Hspa2, Mreg, Setd5, Mars1, H4c4, Phyhd1, Plcd3, Alyref, Tbx2, Dnpep,
Acads, Arl6ip1, Amotl2, Tril, Pfkp, Raf1, Aacs, Tjp3, Slc66a3, Parp14, Ipo9, Esyt1, Slc8b1, Tubb4b, Cpt1a, Txndc17, Socs2, Arhgap22, Cnst, Dnajc21, Nhej1, Cdca7, Tbc1d19, Adcy4, Slc1a1,
Dbf4, Plekhh3, Krt42, Derl2, Mospd3, Terf1, Txnrd2, Cc2d1b, Mad2l2, Ankrd53, Islr2, Accs, Dstn, Lactb2, Slc1a4, Mzf1, Klf9, Fbln1, Tyw5, Acot8, Kyat1, H2ac7, Rpl19, Gtf2i, Nefl,
Ndufs2, Sarnp, Mga, Trim44, Dusp6, Zfp367, Anln, Kif5a, Sall1, Pex13, Ebf1, Txnip, Htra1, Rpl31, Crip1, C79267, Shcbp1l, Grtp1, Serp1, B3gnt2, Pml, Trim35, Dnajb3, H4c8, Slc25a40,
Sf3a2, Sertad3, Slc6a1, Rad9a, Cd59a, Tcp11l2, Zfta, Cd164, Ints3, Tfb2m, Top3a, Mplkip, Fam91a1, Cenpt, Csnk1a1, Adora1, Leprot, Macrod1, Irgq, Actn1, BC056923, Rpp25, Rybp, Cltc, Mocos, Mos,
Zmiz1, Zfp512, Cdk5, Pebp1, Cd80, Rabif, Rtn3, Anxa2, Nudt21, Oga, Nphs1, Krt19, Fkbp5, D630039A03Rik, Stk11ip, Gabarap, Mmp11, Arrdc2, Bak1, Akap19, Tspan9, Shisa2, Zic2, Ttl, Arid3a,
BC061039, Ccnl1, Lrsam1, AW549877, Chd9, Gatad2a, H2ac13, Ankrd13a, Scd1, Gpr152, Hes1, Tedc1, Sdf4, Msh6, Nqo1, Slc6a7, Tmem40, Gnai3, Dixdc1, C130021I20Rik, Serinc1, Rdh5, Nlrp3, Cfap68, Zfp57,
Hyal2, Zbtb44, Lox, Cish, Lgals3, Rbm3, Stxbp2, Pafah2, Ca5a, Atf2, Sgtb, Tmem231, Rab3d, Cyth3, Fam124b, Rnf38, Vat1, Eif4h, Dpysl5, Ptma, Lurap1l, Uggt1, Ppil3, Ralbp1, Klf16,
Slc39a4, Tcp11, Epb41l4a, Cmtm3, H2aj, Baiap2, Fosl1, Cd151, BC029169, Nherf1, Irf2bpl, Panx1, Dsg2, Kcnh8, Rif1, Mboat2, Lig1, Hic2, Dclk2, Cd55, Pofut2, Tbrg1, Gabarapl2, Rb1cc1, Cdkn1a,
Arhgap45, Ankrd10, Vstm5, Cyp4f39, Sorcs2, Kdm5b, Cxcl14, Enpp4, Cmtm6, Cd59b, Tuba1b, Eomes, Dst, Slc25a5, Rnd2, Shc1, Ripk3, Lrch4, Map1b, Slc44a4, T2, Tbl1xr1, Trim7, Kif1b, Tex36,
Fmc1, Cdkn1b, Ankrd37, Sp1, D730001G18RIK, Cipc, Ppdpf, Tcof1, Zfp251, Jam2, Crkl, Zbtb40, Twf2, Nck2, F2rl1, Adgrg1, Klc4, Pdcl3, Comt, Pdik1l, Adgre5, 2210418O10Rik, Tmem63c, Rheb, Rbm38,
Rax, Rarg, Foxb1, Ap1m1, Jak3, Ambra1, Mllt11, BC022623, Igf2, Dync2i2, Tacc3, Elf3, Prph, Ciao2a, Gngt2, Jakmip1, Ticrr, Adprm, Id2, Rpl18, Zfp36, Cox5a, Tjp2, Zswim3, Ocln,
Srrm4, Tiprl, Ski, Rsph3a, Angel2, Cryge, Tpm4, Rpl13a, Atg101, Pmvk, Prokr2, Tmc8, Hs3st3b1, Mettl18, Mfsd1, Sun2, Mtbp, Klf2, Stoml1, Oxct1, Ccdc25, LOC380687, Nid1, Cldn14, Pde8a,
Anapc11, Fbxo39, MGC117846, Ost4, Rcc1, Zc3hav1, Gtf3c6, Ror2, Plcb3, Hnrnph1, Eogt, Dse, Nolc1, Mybbp1a, Dhodh, Tmem125, Pkm, Als2, Srd5a3, Inpp5k, Ubald2, Tmem175, Nfyc, Arap1, Spred2,
Cops5, Znhit3, Map3k1, Actr6, Epha4, Ltk, Arl8a, Creb3, Tmod3, Rnaseh2a, Ajuba, AW125753, Smad7, H2bc8, Gipc2, Slco4c1, Plekhf1, Sod2, H2bc13, Ormdl2, Ttc39b, Ewsr1, Rab10, Cables2, Ska2,
Zfp260, Ackr5, Coro1c, Ifi30, Rps29, Fn1, Thap11, Mgst3, Lamc2, Mrpl49, Pramel12, Ddah2, Zfp819, Acbd4, Bola2, Cyp27b1, Ift20, Ifitm2, Stk40, Mrps12, Cttnbp2nl, Ncor2, Lmbr1l, Ogt, Elmo1,
Ppox, AF397014, Nek7, Niban2, Npdc1, Kifc3, Aprt, Lzts2, Pdgfa, Mfn2, Gpa33, BC024868, Sox12, Rpl22, Brip1, H2bc14, Msn, Ppp2r3c, Cmklr2, Chtf8, Dscc1, Atg14, Acin1, Ech1, Gna11,
Tcea3, Rpl7a, Cdc42ep3, Ier2, Ddx5, Hand1, Ywhah, Mtarc2, Dohh, Tfcp2l1, Nde1, Hmga2, Espn, Tacr2, Cdkn2c, Nptxr, Gpr84, Ifnar2, Atg4d, Kat7, Msx2, Rnaseh2b, Dctn2, Hrk, Capn5,
Pdia5, Jade2, Sugp2, Klhdc3, Ly6g6c, S1pr2, Dctd, Nid2, Cln3, H3c15, Ppip5k1, Hspa1a, Parp6, 9130008F23Rik, Clptm1, Gmfg, Incenp, Ptpn12, Kif20a, Arhgap12, Def6, LOC432870, Mllt6, Efna5, Hs6st1,
Cavin3, Slc12a4, Mdk, Tbc1d9, Arrdc5, Rps26, Epb41l5, Zfyve16, Rpl12, Anp32a, Clns1a, Plppr1, Wee1, Artn, Tfap2a, AI747699, Gata3, Cbx1, Use1, Hopx, Eif1a, Tppp3, Myo5a, Cbr3, Agtrap,
Irak3, Tiam1, Irx5, Got1l1, Mmp14, Scd2, Dkkl1, Edrf1, Gnb2, Hsp90aa1, Gmnn, Gclc, Pdxk, Adat2, Akap1, Bccip, Ctdsp1, Sdf2l1, Esrp1, Wsb2, Cripto, Sfn, Pgghg, Kcnh7, Kif9,
Fbxl19, H3c10, BC048644, Kif2c, A930012O16Rik, Crtap, Zfp41, Cnga1, Frat1, Zfp704, Dhps, Mrpl38, Tcf19, Ptges2, Rprm, Sars2, Pcgf1, Ppib, Pisd-ps2, Map2, LOC14433, Pou2f1, Tonsl, Cmc1, H2ac18,
Hexb, Foxf1, Sh3gl1, Hspa4l, Pou5f1, Plekhg2, B3gnt4, Dyrk3, Csrp1, Emp1, Prr13, Apoe, Cd109, Mycbp, Lin28a, H2bc3, Adam19, Ptprs, Hexim1, Dcaf12, H4c16, Ndufb4, Prima1, Ccr6, Matcap1,
Nutf2, Ckap2l, Morf4l1, Cpsf1, Sh3bp1, Nedd8, Gsg1, Calr, Zwint, Pltp, Tapbp, Strm, Hoxa13, Rassf1, Dpys, Cops8, Mybph, Plekhj1, Tlnrd1, Pde6a, Dennd2c, Dcaf10, Usp8, Bmp8a, Nradd,
Slc2a3, Grin2a, Ptpn14, Ndrg1, Ywhag, Fev, Epcip, Sun1, Fbxo27, Nupr1, Set, Sp5, Lgi4, Prps1l3, Sema6b, Camk2n1, Nkx2-2, Rpl23, Cbx3, Hoxc5, H4c1, Tigar, Tbx6, Dnah8, E130006D01Rik,
Rpain, Laptm4a, Phldb1, Ranbp17, Nfatc4, Cbx7, Git2, Esrp2, Brd8, Cxcl12, Spry2, Wdfy3, Tfap2c, Trib3, Map7, Eef1a1, Acvr2b, Psph, Wrap53, BC021614, Slc35f2, Notch4, Sack1e, Mapt, Gmpr2,
Arhgef10, St14, Zfp36l1, Vegfc, Ccl27a, Spry4, Hsd17b14, Sgo1, Rhebl1, Tbc1d17, Ephx2, Chl1, Npepps, Mthfr, Fxyd1, Anxa5, Hook2, Ogfod1, Tubb5, Slc38a4, Imp4, Pcmt1, 1700123O20Rik, Ppp6c, Fbxo31,
Thoc1, Stmn3, Rpap1, 4930578I06Rik, Txn1, Fzd10, Fabp5, Ppl, Myo1b, Rab5if, Zbtb7a, Adamts4, Tspan4, Invs, Pak1ip1, Sos1, Klf13, Fmnl1, Tnfsf13, Snx1, Gstp2, H2ac19, Impdh1, Tmc6, Rpa3,
Prmt2, Klhl18, Ung, H1f2, Helz, Sly, Cct6a, Tomm40l, Satb2, Aimp2, Anapc2, Trip4, Ptbp1, Map1lc3b, Plin3, Eif2a, Zp3, Mt1, Zfp799, Ggt1, L1cam, Bcar1, Shf, Pim1, Nck1,
Hsd17b11, Lsm2, Tle2, Ubc, Rhbdd3, Mus81, Xpo1, Lefty1, Armc5, D930048N14Rik, Notch1, Sertad2, Max, Cdc42bpb, Rgs20, Tmem50b, Atg9b, Grhl3, Kcns3, H3c14, Eif1, Trim8, Klf8, 4930515G01Rik, Abi3,
Igsf9, Rac3, Tcta, Adm, Cygb, Mob4, Lrrfip1, Lsm4, Egr1, Anxa7, Ephb3, Glul, Etfb, Rps2, Cacna2d3, Icam1, Bmf, AW822216, Cd38, Ackr3, Cspg4, Rap2a, Mcrs1, Armc6, Gdf15,
Zc3h12a, Slc30a2, Pgap6, U2surp, Ppp2r5b, Zfp42, Hint1, Hnrnpa2b1, Ppp1r14d, Tbc1d13, Ptch2, Mad1l1, Igsf21, Tgif1, Zic5, Zfp408, Htr5b, Cbx5, Gstm1, Arhgap30, Ckmt1, Tubb2b, Hck, Zfp747, Vcpip1,
Phf11d, Ezh1, Cdx1, Zswim9, Tlcd1, H2bc7, Plod3, Pgm2, Gbx2, Dnlz, Atl3, Nvl, Snapc2, Gsk3b, Hspa1b, 2610318N02Rik, Fahd1, Trub2, Txndc9, Ift140, Mesd, Actg1, Cmtm1, Myl12b, Ppp1r9b,
Atg2a, Atf7ip, Zfp566, Sfrp1, BC052040, Nnat, Otud7b, Ppm1m, Mtss1, Sdr9c7, Apobr, Rad23a, Parp16, H1f1, Gfer, Nkx1-2, B3galt6, Msx1, Cfap263, Senp5, Gabbr1, Hagh, Vps4b, BC022224, Mafb,
Slx1b, Rplp2, Eno3, BC021891, Trpm4, Cad, Nfkbia, Pnpla2, Bcar3, Pdlim5, Slc44a2, Nol3, Myc, Krt17, Slc4a2, Cldn7, Gad1, Cdc42ep2, Cabp1, Dab1, Oip5, Lnpep, Evx2, Zmynd15, Tmem37, Pms2,
LOC546723, Cacna1a, Tmeff2, Ak1, Anapc13, Pheta1, St6galnac6, Naif1, Cpsf4l, Slc18a3, Rab8a, Mrps18b, Nol12, Apoa2, BC020077, Myoz1, T, Btbd19, Tpd52, Map2k7, Klf4, Ngfr, LOC574418, Sgcb, Thrap3,
Pcp2, Hdc, Coq4, Lasp1, Ube2o, Hoxb4, Slc20a1, Rnf207, Nek8, Dync1i2, Slc44a1, Pmepa1, Rangrf, Usp3, Abcb8, Mtnr1a, Usp10, Cst3, Nup88, 40422, Sf3b6, Chaf1a, Nabp1, Gdpd5, Scn4b,
Bdnf, LOC433801, Cd82, Cdk5rap2, Trip13, Lpar6, Tm4sf5, Pkd1l3, Abcc5, B3gnt7, Mpc1, Rnmt, Sacm1l, Ass1, Acot7, Six3, Slc7a5, Jpt1, Lrrc59, Sec14l1, Pla2g15, Katnb1, H4c17, Bcat2, Sec13,
Lrpprc, Zfp36l2, B4galt5, Gpr135, Gpc1, 9930012K11Rik, Dnajb1, Rps11, Rnf151, Itga3, Mrpl13, Zscan10, Ublcp1, Fdxacb1, Tk1, Tnip2, Cobl, Upp1, Atp2a3, Letm2, Slc39a14, Clcn6, Tle6, Pidd1, Emp2,
Camk1d, Ppp1r15b, Tmem50a, Jup, BC050196, Chmp2a, Dock1, Lman2l, Exoc3l, Gsx1, Gprc5c, Faap24, Stk35, Fgf18, Nln, Csrp2, Elp1, Mis12, Washc2, Gjb5, Kat2a, B430209F14Rik, Zfp532, Mpc2, Chchd10,
Dido1, Cul7, Cryzl1, Fcho2, Gprc5a, Arv1, Tmem51, Arpin, BC004004, Coq10b, Rbm14, Cdkn1c, Spred1, Gpd1l, 2410137M14Rik, Rwdd1, Krt8, Apoc1, Nsfl1c, Slc25a25, Sox13, Rps14, Ddx19b, Misp, Ocel1,
Tdh, Zcchc7, Calu, Kctd18, Surf6, Sigmar1, Tlx2, Timm8a2, Cchcr1, Manf, Nfatc3, Igf2bp3, Hnrnpa1, Hdac5, Camk2b, 4933427D14Rik, Lamtor1, Slc26a2, Pef1, H3c4, Hoxd10, Adrb1, Sox15, Noct, Arnt,
Fubp3, Ankrd34c, BC107364, Kifc1, Fzr1, Zfp110, Uck2, Cct4, Rdh1, Pex12, D130007C19Rik, Mall, H2ac8, Mettl1, Teddm3, Idh1, Sfxn3, Eif5b, Stmn2, C230013L11Rik, Trim25, Arhgap8, Ndc1, Ybx1, Ptgfrn,
Tbx3, Nae1, Amh, Nodal, Spmap1, Samm50, Catsperz, Efnb3, Igfbp5, Rtel1, Kyat3, Rbks, Faf1, Vasp, Atraid, Adgra2, Arhgap26, Dalrd3, Sphk2, Dpagt1, Tsen34, N4bp3, Ppp1r35, Banp, Cacnb1,
AU023871, Hdac10, Alyref2, Wnt1, Tk2, Fbxl8, Cntnap1, Atg7, Neurl1a, Ripk1, Nif3l1, Xrn2, Hand2, Epha2, Mindy1, Lrrc61, Tspo, Kcnc2, Cog1, AI842396, Sdhc, Hyal1, Cldn4, Vps37a, Tmem41b,
Pck2, Gid8, Nanog, Fbxo15, Susd2, Rgma, B4galt3, Rpl10, Padi2, LENG4, Ptpn6, Trmt112, Mtmr9, Afmid, Prdm8, Bloc1s1, Hinfp, Rusc2, BC057627, Ano6, Nusap1, Erp44, Pak6, 6030445D17Rik, Hspa1l,
Tmem65, Qrich1, Grsf1, Tmem131, Cfc1, Gipc1, Rhbdd2, Il1rl2, Platr26, Stmn1, H2ac10, Mtcl3, Btg2, Triobp, Cyp2s1, Gpx1, Atat1, En2, Slc6a15, Slc25a36, Zfp503, Racgap1, Cnih3, Spata7, Irx3os,
Snhg16, Nrm, Ldb1, Ada, Pirt, Emc10, Syt14, Sdhb, Pfn1, Utf1, Pipox, Prdx4, BC005537, H4c6, Noxo1, Adh5, Tob2, Rnf14, Agfg1, Ifrd1, H2bc15, Ppp1r14b, Mapk1ip1, Pgcka1, Rftn2,
Cers4, Acp5, Smcr8, Six2, Dnaaf9, Mpzl1, Echdc2, Nup43, Ncam1, Hnrnpdl, Add1, Mettl28, Pmp22, H1f3, LOC554327, Klf5, Krt85, Mars2, H2ax, Mtfr1, Lrrc34, Snx10, Foxd3, Stk32a, Lhb,
Ccp110, BC034204, Pkd2, Tmem97, H3c8, Calm3, Hoxc12, Dynll1, Ctsw, Ralb, Olig2, Pla2g6, Slc25a4, Nmur1, Pygo2, Tfcp2, Uhmk1, Arhgap28, Pax6, BC048355, H2ac23, Casp8ap2, Spint1, Ndufaf3, Mapkapk3,
Spats1, Pycard, Map6, Kcnh2, Nectin1, Lyrm1, Plekhg3, Stx8, Tmem129, NAT6, Kat14, Eif4a2, Mark2, Wnt8a, Chrnb4, Cks1b, Smim3, Irf9, Cyp4f13, Thumpd1, Fam161a, Gtf2a1, Med11, Ypel3, Eif2d,
Tubb3, Sumo2, C2cd2l, Csnk1g2, Tmem230, Lrrn2, Ctnna1, Slc13a2, Clpb, Cr1l, Oas2, Rcn1, Npc2, Gltp, Tubb2a, Eapp, Cpped1, Sulf2, Cxcl16, Vwc2, Zfp715, Gpd2, Col4a2, Znhit2, Arhgap1,
Lefty2, Faah, Thbs2, X99384, AI854703, Nbl1, Epb41l1, BC038286, Hspa9, Brwd1, Hoxb7, Sae1, Ect2, Tmbim4, Hdlbp, Atp1b1, Ndn, 40423, Ugt1a1, Gak, Ppp1r10, Rangap1, Pnkp, Trmt61a, Src, Ascl2,
4933430I17Rik, Slc3a2, Ccdc141, Unc13a, Ckb, Ermardl2, Mybl1, Cdc37l1, Opn3, Il6st, Cimap1b, Xbp1, Slc12a7, Krabd3, Gtpbp6, Hoxb13, Polr3b, Dhx35, Irf6, Cfl1, Tpr, Rictor, BC049807, Arl4d, Rasgrp2,
Parp1, Gnpda1, Cic, AL022779, Cep95, Grpel2, Mib2, Slc38a2, Zfp523, BC024479, Evx1, Mcl1, Rlim, Pgls, Rpl8, Itgb3bp, Syngr3, Chml, Tceanc, Porcn, Eef2k, Catsperg1, Tradd, Aanat, 4833439L19Rik,
Gna13, Plec, Lrrc2, Nanos3, Rhof, Ccdc77, Chst10, Slc25a19, Pdk1, Pum1, Prdx5, E4f1, Fam219b, Asxl1, Dis3l2, Cfap52, Gga2, Qtrt2, Hcfc1, Mt2, Slk, Abhd11, Nkain3, Ubb, Atn1,
Dpysl2, E2f4, Dram2, Timm13, Ndrg2, Hsf4, Znhit1, Rab20, Ager, Mims1, Tlcd3a, Prkar1b, C230071H18RIK, Pou4f2, Itpka, Esco2, Coq5, Cyb5r1, Plcd1, Nelfb, Znrf1, Ca7, Tagln2, Oplah, 40430,
Gars1, Hspb8, Calhm2, Steap3, Rbbp5, Pgam2, Tmem109, Mgat3, Dll4, Rtn1, MGC68323, Ccdc38, Wsb1, Katnal1, Samd4b, Ube2c, Itpk1, OTTMUSG00000010673, Tmem63a, Pak4, Zmiz1os1, BC003331, Tmem168, Pip5k1c, Msh5,
Cd37, Mpz, Ccn1, Hoxa9, Cnih4, Ppm1l, Smyd2, Pcna, Cd9, Ubqln1, Srp54a, Zfp13, Cdc7, Trp53, Man1b1, Babam2, AI646023, Diaph3, Skida1

Study: PMID:18358816
